# CERIVASTATIN SODIUM

Organism: Homo sapiens
Source: DSigDB
Evidence: approved drug, PubChem bioassay activity

Targets (6):
- ESR1 (estrogen receptor 1): Potency 11.8832 uM
- NR3C1 (nuclear receptor subfamily 3 group C member 1): Potency 3.378 uM
- AR (androgen receptor): Ratio Potency (uM) 0.197391 uM; Potency 13.3332 uM
- CYP19A1 (cytochrome P450 family 19 subfamily A member 1)
- TDP1 (tyrosyl-DNA phosphodiesterase 1): Potency 0.5957 uM; Potency 1.1886 uM
- HMGCR (3-hydroxy-3-methylglutaryl-CoA reductase)
